# TG(16:0/22:4(7Z,10Z,13Z,16Z)/22:5(7Z,10Z,13Z,16Z,19Z))

Organism: Homo sapiens
Source: Harmonizome dataset HMDB Metabolites of Enzymes
Set type: metabolite
Association: protein-metabolite associations by manual literature curation
Measurement: association by literature curation

Genes (34):
APOA1 APOA4 APOA5 APOB APOC3 APOE CD36 CEL CES1 CETP CPT1A CPT1B CPT2 DGAT1 DGAT2 LIPA LIPC LIPE LIPF LIPG LPL MGLL MOGAT1 MOGAT2 MOGAT3
MTTP P4HB PLB1 PNLIP PNLIPRP1 PNLIPRP2 PNPLA3 PNPLA4 SLC27A1

Link: http://www.hmdb.ca/metabolites/HMDB44442
